Gene set: SARS
Species: Homo sapiens
Database: Enrichr library Rare Diseases AutoRIF ARCHS4 Predictions
Set type: genes associated with a disease
Resource: https://amp.pharm.mssm.edu/geneshot/

Genes (200):
ABCD1, ACOD1, ACP5, ACSL1, ADA2, ADORA2A, ADPRH, AMPD3, ANXA11, AP5B1, APOL3, ARAP1, ARHGAP31, BCL3, C1QA, C1QC, C3AR1, CAPG, CASP5, CCL3L3, CCR1, CCR5, CCRL2, CD14, CD163,
CD274, CD4, CD40, CD68, CEBPB, CH507-9B2.1, CHMP4B, CMKLR1, CMPK2, COXFA4L3, CREG1, CSF1R, CTSB, CTSD, CTSH, CTSS, CTSZ, CXCL16, CXCL3, DHX58, DRAM1, DTX3L, DUSP5, EFHD2, EHD1,
ELF4, ELL, EMILIN2, EPSTI1, FCER1G, FCGRT, FLVCR2, FOLR2, FTL, GAA, GBP1, GBP2, GM2A, GPR132, GPR84, GRAMD1A, GRINA, GRN, HCK, HELZ2, HLA-A, HLA-DRB1, ICAM1, IER3, IFI30,
IFI35, IFIH1, IFIT2, IFIT3, IFNGR2, IL10RA, IL15RA, IL1RN, IL27, IRAK2, IRF5, IRF7, ITGAX, LACTB, LAMP1, LAP3, LAPTM5, LGALS9, LGMN, LILRB1, LILRB2, LILRB3, LILRB4, LILRB5, LITAF,
LYN, MAN2B1, MAPKAPK2, METRNL, MGAT1, MMP19, MMP9, MOB3C, MSC, MVP, MX2, MYO9B, NCF2, NEURL3, NFKB1, NFKB2, NFKBIE, NINJ1, NIPAL4, NOD2, NPC2, NPL, NUCB1, OAS1, OAS2,
OASL, OGFR, OSCAR, PARP10, PARP12, PARP14, PFKFB3, PIK3AP1, PIK3R5, PILRA, PIM3, PLAUR, PLEKHO1, PLEKHO2, PML, PPP1R18, PRKCD, PSAP, PTPN1, RAB20, RAB35, RAB7B, RAPGEF1, RELB, RHOG,
RIPK1, RNF19B, RPS6KA1, RSAD2, SBNO2, SECTM1, SIGLEC1, SIGLEC9, SIRPA, SLAMF1, SLAMF7, SLC15A3, SLC2A6, SLC43A2, SOCS1, SOCS3, SOD2, SPHK1, SPI1, SPSB1, SQOR, SRC, STAB1, STAT5A, STAT6,
STX11, SUSD6, TAP1, TCIRG1, THEMIS2, TICAM1, TLR2, TMBIM1, TMEM127, TNF, TNFAIP2, TNFRSF14, TNFRSF1B, TNIP1, TOM1, TRAF1, TRIM25, TRIP10, TYMP, TYROBP, UNC93B1, VASP, VSIG4, ZC3H12A, ZNFX1
